# Kidney cancer

Organism: Homo sapiens
Source: Enrichr library Jensen DISEASES
Set type: genes associated with a disease
Resource: http://diseases.jensenlab.org/

Genes (2584):
NCBP1, GALNT5, TNRC6B, WDR91, USP34, NFKB1, MED12L, PPRC1, TBC1D32, MTMR12, SMAD2, ZC3H13, KIDINS220, EPHB6, ZBP1, FNDC1, ANKS1A, CHGB, PCNX2, CDH6, CYLC1, LRIG3, LAMA3, BNC1, NCKAP1,
RNF17, CRYBG1, CELSR2, NEMF, GRIA1, TMTC1, FZD3, ABCB1, CACNA1S, GLI1, CRNKL1, SYT14, BICD2, CDH4, UBE4B, BMP2K, REV1, COL4A6, ENPP2, ERCC5, UNC13B, GORASP1, CADPS, SEMA6D, COL1A2,
ENAM, ABCA5, MYOF, MTMR1, DCAF4L1, SYCP2, FAT3, ZNF568, WIPF1, UBR5, KIF16B, INVS, RUNX1T1, SCYL2, CALCR, MAP1A, PNISR, HCLS1, GIT2, DHX38, KIF2B, JCAD, WDR72, TBC1D9B, PCDHGA7,
TBL1XR1, A2ML1, MASP1, TNC, KCTD3, NRXN1, PLXND1, SLC6A15, FANCI, RTN4, ZNF100, DAG1, NID2, THRAP3, SOS1, MOV10L1, DAB2, RET, NLRP9, SCN4A, C5, FKBP15, SMARCA2, BBS9, DHX30,
ACTL9, DKK2, SMC5, KIF14, CUL7, VPS50, NOM1, XDH, LEPR, SUCO, GRM3, TRO, SHANK1, CNTNAP1, ESR1, KIAA0319, DIP2B, LILRB1, NT5C1B, PDE6C, ABCD2, C2CD3, KLHL20, MBD5, RBM26,
PATJ, SEMA4F, THOC2, ASTN1, PIK3R1, RIMBP2, IL18R1, CSDE1, ARID4A, ZZEF1, KCNT1, SLC12A6, SLC9C2, TAF2, PKDREJ, MYO18A, PXDNL, ZNF267, CDH19, TAF1L, CDC27, WDR62, ARID1A, CFAP46, RBL2,
FBLN1, NELL1, CILP, WNK3, ARHGEF6, NCKAP5, ARHGAP15, BEND2, GTF2F1, FLNC, PKP2, KPRP, TIAM1, DDR2, ADAMTS16, WNK1, MYO18B, FN1, CCDC81, RPGRIP1L, UPF3B, ZMYM5, KCNH5, SZT2, ITIH5,
LAMB1, PTH2R, ANPEP, SOS2, RASGRF1, JAKMIP2, GUCY1A1, DIDO1, LPIN1, KCNV2, CNTN6, HELZ, UNC13A, SPECC1, PCDHB8, TCN2, LPA, TRPM2, CACNG3, FSCB, BRDT, CFAP69, ABL2, ASIC5, GABRG2,
RALGAPA1, ZNF33A, ATP10A, PCDHB4, ANKRD50, COL6A3, LRP12, EDRF1, LRRC4C, DUSP16, PCDHAC1, AGAP3, EFCAB5, CUX1, MAP3K5, CENPF, GNPTAB, CRTAC1, CFAP43, DOCK2, KIF1A, PLEC, HTR2A, GTF3C3, SLC24A3,
CHST9, ITGA7, FANCA, ADGRD1, MTCL3, CCSER1, CEP290, GBF1, DNAH5, EHD3, FMO5, CELSR1, MUC5B, NES, TAF1, TMEM131, ADAM7, SPATA31D1, LAMB4, ACTN2, PIK3C2G, UGT8, BRD8, OS9, MACF1,
GALNT14, NCOA1, RBBP6, OGDHL, ZFP64, XRN2, ABCA4, THSD7A, CPXCR1, PDS5B, FAM47A, CCDC178, SERPINE2, HSPA1L, TUBGCP3, PDE3A, RALGAPB, RALGAPA2, GTF2E1, ASXL1, FAT4, COL1A1, NVL, RSF1, APAF1,
NOS1, ITSN2, THBS2, CD22, CNOT12, COL14A1, NIPBL, KMT2E, NFATC4, VAV3, MAP3K13, HYDIN, CEP85L, HMG20A, RP1L1, CERS3, UGGT1, NUP98, LRRK2, KIAA0586, STK36, ZNF14, KATNIP, SSTR4, TAOK1,
CHST15, TYK2, TUT7, NRG3, IGSF3, MCM10, CR1, POMGNT2, TLR8, OPA1, NCAPD2, CARD11, HHIPL2, PIGR, IQUB, TOX, MAP3K19, TRIML2, TCERG1, TNRC6A, HNRNPM, OBSCN, ADAMTSL3, CYLC2, GBA2,
FARP1, SHROOM3, PCDHA2, THAP9, APLP1, SLC1A6, SLC16A7, GABRB2, SLC4A1, FER1L6, USP7, UPF2, DSG3, PDHA2, ACSL4, COL11A1, STAU1, DNAH1, CDH10, P2RY14, JHY, RPS6KA5, DISP1, RXFP2, SCRIB,
NCAPG, RYR2, RPH3A, ZFHX4, UTP20, SEL1L2, ADAMTSL1, IQGAP2, SLC24A2, NEB, PCSK9, OSBPL6, ADGRG6, RB1CC1, FBN1, ZBTB33, SETD1A, CLSTN2, FLG, POGK, ATP6V0D2, COL17A1, AUTS2, REST, LHCGR,
DNMBP, MYO5C, LUM, LTN1, UNC80, AKAP11, SAFB, DLG3, SEC23IP, BRWD1, OR2L13, MTMR3, KCNC2, TRPM3, LIG1, F13A1, SYNE1, MMP2, AFAP1, TGM2, B4GALT3, KBTBD3, SCN1A, SUPT5H, NUP188,
OSMR, AFF4, CD93, KIF13B, KDR, CHD6, GPATCH8, TEX11, B2M, TPO, L1TD1, ITIH6, WDR17, MIER3, FRYL, IQGAP3, CPE, GPR158, IFT122, CACNA2D1, CSMD3, ADAM2, NIM1K, USPL1, DOCK10,
KDM5B, CEP192, CTNNA1, NPC1, SEMA4D, UBAP2L, TP63, MYO16, SCAPER, PCDHGA5, MXRA5, KIAA1217, DROSHA, DYNC1I1, NGLY1, DZIP1L, PCDH18, SLC26A4, GABRA4, EMSY, USP33, SPEN, RBP3, ARPP21, GPR156,
STPG2, CTNND1, TRPM1, NSD1, RGS22, FBXO42, EXT1, ZNF583, GRIK5, PDE4DIP, CPD, FAM120B, CUL9, JAK2, AKAP9, AKAP12, YEATS2, SEPTIN9, SDK1, SMAD3, SPAG17, ERCC6, PRKCQ, FBN2, ADNP,
TMC5, TPTE, ZNF616, MUC16, DENND5A, ADCY1, TBC1D22A, PROM2, KRAS, CPLANE1, FAM114A1, URB2, NAV2, ARHGAP11A, KAT6A, CCDC88A, POLR2A, GRID1, DENND4C, PRG4, HMCN1, DNAH7, PHKB, PRKDC, CLOCK,
PRKD3, FYB2, SPTBN2, PPP4R4, VCAN, PAK5, RPGRIP1, POSTN, MATN4, OR13F1, ZEB1, NLRP3, FAM47B, ACIN1, GRIA2, ZNF385D, NLRP8, PCDHGB7, MYT1L, TRPC6, FZD10, HDX, DYTN, LOXHD1, SLC44A3,
PTGFR, IL3RA, ADGRA3, ASAP1, CLCA1, MAP3K4, MEGF10, TJP1, TLL1, USP44, ALMS1, INHBA, SPINK5, ANKRD17, ZNF543, ARHGEF11, MED13L, RGS12, IARS2, GTF2IRD1, IL1RAPL1, PKD1, RBM42, ACAD11, SLITRK5,
MINAR1, DNAJC13, MON2, DPP10, AXIN1, LRP5, ARHGAP5, NOL4, HELB, PTPRK, HECTD4, SPAG9, E2F7, TMTC4, PDZRN4, SPTA1, FREM1, FAT1, NR1D2, NBEAL1, PRDM10, FYCO1, UGT2A1, CHST10, NLRC4,
ZNF546, DNM1, PLCE1, NBEAL2, LRP6, MCF2L2, ATP8A1, USP24, PRRC2C, ATAD2B, MYH3, CFHR5, MARK1, TMEM132E, GPR87, KCNA2, LDLR, IQGAP1, IGF1R, MTF2, COL6A6, BRD1, ZNF804A, CCDC39, JAG1,
MDN1, GUCY2F, NMUR2, ALPK2, SCUBE3, OR51V1, CTNNA2, CEP164, SALL2, KNDC1, ITPRID1, PPP6R3, CELSR3, MAP3K7, MED1, APCDD1L, ATAD2, ERN2, CCDC158, STK10, SART3, DLGAP4, DNHD1, SASH1, DENND2C,
PIKFYVE, PRDM9, OR4C15, SPATA31H1, MYLK, PLCB3, PCDHB10, CIC, TNNI3K, ZP4, NGEF, LAMC1, SEC31A, FGFR1, PCDHA5, OTUD4, SEZ6L2, NEDD4, KDM2B, HUWE1, RLIM, CEP170, ATP13A5, DPYD, NF1,
MARCHF10, MARS1, SLC8A3, ZFC3H1, OSBPL5, DHX37, PDZD8, NSD2, PEG3, RARB, STAG1, DYSF, ROCK2, ECPAS, NLRP4, FCN1, CMYA5, ZNF564, FGFR2, PXDN, KDM4C, MYO1B, JMJD1C, BRAF, GLB1,
DNMT1, CNBD1, PRKCG, ABCA6, IL1RAPL2, OR2T6, ACCS, ZNF677, MKI67, GRIK3, CPAMD8, ANKHD1, RHOBTB1, PPIP5K2, LONRF2, OTOF, RNF10, PAPPA2, CDC42BPA, NLRP12, FREM2, CNTN5, RUNX1, NLRP1, KLHL23,
CLK4, KIRREL2, POLR3E, ALDH1A2, PCDHGA6, RPTOR, GABRQ, OTC, DCHS1, KIAA0825, KIF21A, GALNT13, IDE, KIAA0753, ADGRE1, HK3, JAKMIP1, COLEC12, TNS1, SNAP47, BRINP2, CDH2, PRUNE2, SALL4, SF1,
SGO2, USP53, LNX1, AQR, MDGA1, PRRC2A, PTPN14, AHNAK2, CCDC93, SIM1, PHLDB2, MUC2, POLR3A, ROBO1, RRBP1, DOCK4, SMARCAD1, ZNF804B, POLR1B, NRDE2, AKAP13, KCND2, ZNF569, EMC1, NUP210,
TGM5, VLDLR, FRMPD2, GABRA6, CNTNAP5, STK31, DHX9, ESYT2, ABCC4, LRP1B, PLG, GALNT17, SLC26A9, SAGE1, SMG5, ZNF454, CACNA1H, BRINP3, USP6NL, UBQLN3, ABCC1, WDFY3, KTN1, PPP2R3A, HCFC1,
OTOL1, URGCP, ROCK1, KCNH1, MAST2, C2CD5, LRBA, BCL11A, SMARCA4, PCDHGA3, COPB2, SFPQ, ARHGAP32, NUMA1, MAGI1, CLSPN, CPAP, PRSS35, ROBO2, SIK2, ATP2A3, KCNA4, BCOR, PIK3CA, RASGRP3,
HECW2, DIAPH2, MDGA2, ARHGEF10, PPFIBP1, OPCML, KCNAB1, MAP1S, RNF139, SRCIN1, MYO1A, FAM135A, ECE2, ZNF875, CLCN1, ARMC8, RP1, SPATA31E1, CR2, PLCB1, PRKCI, SVIL, KATNAL2, PYGL, EP400,
COL24A1, DEPDC5, CLTC, FGD6, MYEF2, SLC30A8, MAP3K12, ITSN1, GALNTL6, G3BP2, ZC3H6, MAN1C1, EPG5, PABPC3, AR, LRP1, PLXNA4, KIF1B, FLT3, TRPM8, EIF3A, LAMB2, ITGA4, TMEM63B, PLOD1,
MYO5A, MAP1B, DICER1, FBN3, NEDD4L, CGN, STON1-GTF2A1L, ADCY2, ADAMTS3, NEDD9, PLPPR4, SLFN13, PITPNM3, ANK3, USH1C, PRKAA2, CADM1, SGSM1, ZFYVE26, PPP1R13B, TBC1D8B, SND1, PDCD11, VAV1, TDRD5,
CDC73, BBS2, KCNB2, GRIK1, ITK, PPP1R15A, KRT9, CCND1, NRXN3, NUP153, PHKA2, SON, NR3C2, NSUN2, FMN2, FRY, ABAT, SPEF2, COL5A3, ADGRV1, PLEKHO2, XIRP2, UBE3C, CTNNBL1, ABL1,
BPTF, LRRFIP2, MED12, TANC1, TNKS2, DRP2, HIVEP3, TLN2, RASA1, TARS1, AHCYL2, HCN1, PLK1, IGSF9, SETBP1, RAVER2, ANK2, WASHC4, DCHS2, ATP10B, PCDHB2, PAXBP1, STAB1, PKP4, ARHGAP12,
ABCC5, PTPRF, TIAM2, DRC11, IFT172, ZNF549, JPH3, DOCK5, TMEM132B, CEMIP, ERBB2, MYT1, ARHGAP20, DNAI7, EPB41L4A, BAZ1A, ZNF827, CHD1, ZNF211, GABRA2, ZNF442, DIP2A, SMC1A, DZIP1, EPHB1,
BLM, ATP12A, SCN3A, KCNK9, SLC2A7, DMXL1, CCDC80, BCL6, PTGFRN, APOB, CAMSAP1, DOCK8, PRPF40B, ECM2, WAC, POU4F2, KCNA1, TRPM6, MTM1, ABCA3, UGT1A9, PTPN11, COBL, YTHDC2, L3MBTL4,
ARFGEF1, MED23, CSPP1, EPB41L5, AMOTL1, CNOT1, TRAPPC12, POLE, DENND4B, MYOM1, ARHGEF12, ME1, SBNO1, PCDHGA1, FIGN, FBXO38, LAMA5, PTCH1, ADCY5, PIK3R4, DMKN, CEP250, TRPC4, BICRAL, RAD21,
UNC79, NYAP2, SIPA1L1, PLEKHG1, GOLIM4, EPHA4, CNTNAP2, ADAM12, COL6A5, CLIP2, TMPRSS15, DIP2C, SMG7, TULP4, GRIN3A, TFDP1, UBE4A, NSFL1C, RNF123, FAM184A, SLC7A9, MAP7, FLNB, SLITRK4, FLRT2,
PCDHB6, ZNF334, ABCA10, GRIK2, PCDHB15, LRP2, ZNF609, PCBP1, FNDC3A, KIF20B, PDE11A, MITF, MAP4K3, RASAL2, MYH1, RBM10, ALPK1, DCAF12L2, ELAPOR1, CYFIP2, POLR1A, STAG2, SIDT2, PLD1, TBC1D25,
FLT1, SCN2A, DIS3L, SLCO6A1, ASH1L, VWA8, OLFML2B, ATP11A, DSP, LAMA1, ADGRG7, ZNF644, NBAS, ABCA8, USP6, ABTB3, ANKFY1, PLB1, TNRC18, ZNF236, DDX1, MACO1, ASCC3, PLXNA2, TRIM3,
CACNA1B, F8, RELN, ABCA9, BUB1, TDRD3, BOC, HTR5A, MTOR, ATG16L1, TRPS1, PAN3, AKAP6, ZNF7, TMPRSS11A, PKN1, NLRP7, ZNF638, OR5D18, PCCA, FRMPD1, SIPA1L3, ST8SIA3, HNRNPF, FLII,
LRRC8D, MAP2K4, KIF4B, CNTN1, CLIP1, SAMD9, GLIS3, IGSF10, GCN1, ADAM17, MED13, PCDH10, SUGP2, PCNT, TMEM168, TP53BP1, PTPRC, LDHA, PLEKHG4B, TRIM42, SEMA3E, ZBTB41, TENM3, PHF20L1, CBLB,
INTS6, FHOD3, ACKR2, KIF5B, CEP135, MAEL, ADAMTS20, ZFP28, TLR9, NME9, KMT2C, ZMYM3, KAT6B, ADGRG4, ING1, CPXM2, ALDH18A1, AASS, BTAF1, IPO13, SYNRG, MAP3K21, KIAA0232, ACVR1B, ZNF429,
STXBP5L, PLCG2, SPOCK3, RAG1, RYR3, KDM5C, ITPR2, HERC1, SPAG1, TF, STK11, ASPM, PCDH11X, FAM47C, CACNB2, PCDHA13, TOGARAM2, LRRIQ1, MTIF2, NELL2, MYH15, ESYT3, PCF11, CLCN4, MAGEC1,
EZH2, ETV6, KIF26B, UBE3A, ZNF479, ARHGAP22, MYH2, GON4L, PKHD1, TMEM132D, ZNF420, PLEK, IGF2R, ARAP2, ARMC3, KCNA10, ZNF585A, ADSL, PRKG1, TENM4, PRKD1, SACS, PDE1C, SRC, STAT1,
GOLGA5, HSPA2, ERCC6L, TTK, ZNF592, UBE3B, PARP4, SALL3, RBM19, SRRM2, FRAS1, ZNF721, WBP11, NFX1, TEX15, CEP70, JAK3, TSHZ3, SETX, TMTC2, SIDT1, ACACA, SORL1, HNRNPUL1, FNDC3B,
MMP9, NCOA3, SNX19, CDH8, NYNRIN, WDR7, SLCO1B3, ZNF791, ANGPTL2, LARP4B, NINL, PREX1, NRAP, LIFR, DOCK3, NTN4, EPAS1, CDON, SFI1, MAN2B2, SLC18A3, MTUS2, GPC6, SALL1, RIMS2,
AKT1, WSCD2, HECTD1, PCDHB11, SOHLH2, USH2A, KCNQ5, IRAG1, UGGT2, SI, BRINP1, TACC2, CALD1, MMS22L, SFMBT2, NKAPL, NLGN1, PASK, SAP130, TRIP11, PCDHGC4, KIT, WDR35, LAMC2, SNX13,
IPO8, FGD1, TNIP3, MORC1, BLTP2, ANKRD26, MTTP, ARHGAP29, MCCC1, PDE10A, UBR4, PHIP, IL18RAP, P3H2, CARD6, CEP152, MYO1D, SMARCAL1, TRAPPC8, MTHFD1L, NPAS4, NLRP5, TRAPPC9, ZNF536, TUBA3C,
RNF43, RAI14, PCNX1, WWP1, LARGE1, PTDSS1, ATF7IP, ARHGEF26, LMBRD1, SGCG, USP29, ULK4, HTT, TRAPPC11, SEMA3A, CCNB3, POLR3B, CD180, MYH9, DHX29, TOPORS, UMODL1, TUT4, ZNF217, LSM14A,
TSHZ1, RNF20, TASOR2, FBH1, PTCHD3, NPAP1, MRC2, KDM3B, CEP63, EIF2AK1, MUC17, ARHGEF10L, AHNAK, KLHL4, HECW1, CHEK2, F13B, NCOA6, ELOA2, ANLN, ESX1, MSH2, PCDHGA11, HYOU1, FBXW11,
SCN9A, BMS1, ABCC11, SIN3B, ATG2B, EIF4ENIF1, ZNF354C, TOP1MT, EVC, FLT4, CPXM1, TFIP11, SLITRK6, CFAP251, NTNG1, CFAP47, AFDN, EXOC6, OTOP2, ACVR2A, LPIN3, ATP8A2, DNMT3B, PHKA1, CYP11B1,
HERC3, TOP2B, PHF2, MYO1E, TSC2, ITIH2, GRID2, PPP6R2, POGZ, ATR, CPSF1, PDILT, DYRK3, COL5A1, SLC4A7, RIF1, CD5L, DAB2IP, KRT82, BANK1, ADAMTS18, SRRT, MARF1, GRM5, RBFOX1,
PCDH9, TRIM55, PLXNA3, SF3B1, PRKCB, GPRASP1, NOTCH3, KCNQ3, TPH2, HEPHL1, DACH2, CBL, LILRB5, EFTUD2, RTL9, CD163, GUCY1A2, ZC3H7B, ATIC, SEC24D, GABRG3, BAZ2B, EPHA3, MAP9, SLC9A9,
NRK, COPB1, RWDD2B, OSBPL11, ARHGEF7, MAMLD1, MEF2C, SAMD9L, ACOX3, EXOC1, CD163L1, MYH4, ERICH3, FANCM, PCDHAC2, MYH13, GPHN, INTS5, MGAM, ST6GALNAC3, PCDHB14, DENND4A, CAMTA1, PKHD1L1, DUOX2,
CYP4B1, KCNA5, CUL2, AEBP1, KCND3, ILF3, ARHGEF1, TNS3, PTPN12, RAB3GAP2, GASK1B, ADCY8, MAN2A1, TRIOBP, ADGRL2, BMAL1, PCDHB12, PRDM2, LAMB3, LRRN3, MYCBP2, PTPRM, SETD3, DCT, BLTP3B,
YLPM1, CYLD, AP1G2, TCF12, PTEN, MIA2, CEP126, ABCA2, TSPOAP1, NCAPD3, MYO9A, CNKSR2, HEATR1, ATRX, LRFN5, RGS9, COL28A1, MCM4, RTTN, EIF4G2, CEP350, TTC21B, MEPE, TENT2, DNM3,
EPB41L2, MLL4, KCNU1, MATN2, FAT2, IL17RD, ADAR, TSHZ2, QKI, ABCA7, PDS5A, CSMD2, TPTE2, BLTP1, CLSTN3, IDH2, ZNF329, KNTC1, ZNF19, SEMA5A, RASA3, UBR2, NOP14, CHL1, PCDH17,
SKIC3, EPHB4, CNTN2, ACSL3, TRIM24, PGBD3, TCF20, AKAP3, ZNFX1, ZNF208, DAPK1, MANBA, LRRTM3, SCAF8, BNC2, MBTPS1, CRACD, ATP11C, SCAF11, SNX2, CDH18, KRT73, ZSCAN1, CTNNA3, FBXO40,
PLCD1, NFATC2, DCC, DNAH8, PCDHA9, LRGUK, RNF150, SUPT16H, GRIN2A, EIF5B, GSK3B, KNL1, CHD8, UNC13C, MET, DOCK6, RICTOR, WRN, SLC1A3, TMEM94, GRIA4, MNDA, SORBS1, ANO5, RTN1,
KCNS2, PGK2, SYNE2, NAP1L3, GRM1, EGR2, CHD3, ZNF831, PCDHA3, YTHDC1, ZNF483, ZNF407, LRRC7, NPR2, SRCAP, RUSC2, FBXW7, GIMAP8, DGKH, STRBP, KLHL32, OR2M4, PALB2, NUP214, COL12A1,
PIK3C3, PABPC5, ADCY9, TLL2, TFAP2B, ARID2, CCDC171, POLD1, SLFN5, LRP4, KLHL9, TAS1R2, RNF213, RIPOR1, KIF13A, ZDBF2, PROKR1, MYH7, UBA6, UTP6, AGO1, PSME4, HDC, ATRN, ITGB3,
TACR3, FAM171B, PTPRU, ROS1, AFF3, TRAPPC10, COL16A1, MPO, CATSPERB, TTC21A, CCDC170, BRSK1, COL27A1, HFM1, NHS, ZNF687, ADGRL1, MKLN1, SESN3, ZNF555, MYO15A, IVNS1ABP, LIG4, MADD, ITPR3,
PCDHGB6, LRRTM1, NUP210L, PAPPA, APBA2, SLC30A9, GOLGB1, GLI3, TRHDE, SCN5A, ARID1B, NFIA, TECPR2, PPFIA1, DDX60, AGL, ABCB11, ADAMTS10, CTCFL, PTPRB, TRPC3, UACA, RC3H1, TGFBR1, IMPG1,
PLA2R1, OCRL, WDR3, HEATR5B, NTM, EPHB2, LATS1, MAP2, CFTR, C3, CNNM1, TBK1, ZNF573, ACADM, SLIT1, HTR1E, TTN, SPG11, NALCN, ABCC10, TRIM37, TOP1, IPO9, PCDHA11, ABCC8,
SEC16A, SPTBN4, TRIP12, DENND2B, JADE1, IBTK, CIT, EDEM3, PCDHB1, TAF4, COL4A4, EIF4G3, ZNF611, UNC45B, SLC4A4, BMPR2, ZNF462, CDK5RAP2, CATSPERE, MYH8, PUM1, FYN, RFC1, PIWIL2, TBC1D1,
GUCY1B1, RANBP2, ADGRB3, NID1, ZNF700, LAMA2, PAQR9, AGBL5, PPP1R16B, ITPR1, VPS13C, DCLK1, STARD3NL, ALS2, FANCD2, ENPEP, RESF1, NUP205, DOCK11, XIRP1, PNPLA7, KCTD18, SHOC1, ZNF473, IDH1,
ASXL3, ST6GAL2, ARHGAP10, TLE4, ADAMTS12, CCAR1, STYXL2, FIG4, NPHS1, CACNA1D, OLFML1, SPATA17, TPR, PKD2L2, FSTL5, EPHB3, NME8, NLRP11, PRPF8, CFH, CAPN2, PHC2, PFKFB1, MTCL1, CFAP65,
PER3, GPR179, ZAP70, FGA, MECOM, DGKB, SLC17A6, DGKI, LMNTD1, NFASC, MAGED1, ALDH1L1, HSPG2, CORO2B, ATG2A, TAOK3, IRS4, HCN4, SECISBP2L, PTPRH, TTC3, CNTN4, ZNF836, STIL, ZNF577,
CRB1, DCAF4L2, OR6N1, CADM2, ZNF318, KALRN, ALK, SPECC1L, TNXB, SLC12A5, CIZ1, CUBN, ADD2, HERC6, CACHD1, MAP3K11, SLCO5A1, ATP6V0A4, ADGRF4, DCAF6, EYA4, HCRTR2, UTRN, KCNH7, SYNPO2,
TGM3, JAK1, THSD7B, RYR1, GRIA3, VPS13A, BAZ1B, ATP2B4, EML1, PRDM16, LRRIQ3, COBLL1, CDH22, TTLL7, TEK, DNAH3, MAGEC3, CPED1, SEC24B, SLC9A1, ZNF648, SIPA1L2, PCDHA12, NRAS, CDH12,
NCOR1, MAST4, MLH1, SLITRK3, CSMD1, AGFG1, COL22A1, ESPL1, LMO7, TCHH, AGAP1, CHD4, CNGB3, PCDH19, ZNF335, NEFM, INPPL1, TDRD1, PCDHB16, TRPV5, USP3, SMAD4, ZNF99, NLRC5, EBF3,
MCOLN3, PACS1, TRANK1, PCDHA8, ABCB4, SLK, SPTBN1, GABBR2, ODF2, ZNF658, ZNF423, CYFIP1, ASB5, ESRRG, PCDHGA12, RPS6KA2, ZNF443, DSCAML1, SLX4, BRD4, NRG1, TASOR, GPR37, CAPN5, FHDC1,
THBS1, TOGARAM1, EPHA1, DOP1B, USP31, SLCO4C1, TRPV6, SEZ6L, CCDC141, TRIO, PPP2R1A, COL4A5, BRD10, NDST3, PDZD2, ICE1, DSG4, C6, AFF2, ANKRD12, PIK3C2A, KDM5A, STAG3, BMP15, KIAA1549L,
ATP8B4, GIGYF2, SLITRK1, HYCC1, ADAMTS17, CRMP1, SCN10A, CTSC, ATM, SRRM1, RIGI, CASP8, EFCAB13, PNPT1, ZNF264, NLGN2, DMD, ACO2, FRMD4A, KCNT2, ARAP1, DDHD2, DCDC1, PKD1L1, GRM7,
NRXN2, CACNA2D3, PRICKLE1, SCAF4, ITGAX, EGFR, PIWIL4, DYNC2H1, DSPP, OVCH1, ZNF106, OR2M2, RIPK4, CDH1, TPP1, ABCC9, SPDL1, CAND1, SOX6, MROH9, PTPRG, MARK2, EYS, PCDH15, MSH6,
SMO, POLR2B, DCAF8, GANAB, PIK3CG, PCDH1, ACSBG2, TSPAN5, ITIH1, KRTAP5-5, BRCA2, BCHE, FILIP1, AFM, MYH10, GNAS, DYNC1H1, PBRM1, PTPRS, ZFYVE9, CORIN, DENND3, ZSWIM3, ADAMTS5, CKAP5,
RBM25, CHD5, MAGEE1, SBF1, ADCY4, CACNA1C, ZMYM4, ZNF471, SLC4A5, CAPRIN2, CDC23, CCAR2, DENND1A, TSHR, HSPA4, ATXN1, CTCF, USP28, BOD1L1, NFXL1, MYF5, TET1, PCDHB13, PCDHB3, DNAH10,
PLXNB1, PRRC2B, MARCO, ABCB5, SPTAN1, LYST, CASZ1, UBR1, ADGRL3, ABCC3, NOTCH2, IGSF1, COL2A1, DHX8, ZNF83, PPL, KLHL5, CNGA3, ZNF451, DLC1, ERC2, SMG8, PTGS1, DHX57, MYO7B,
NOTCH1, QARS, DDIAS, EXTL3, CUX2, CDH9, RBBP7, ASAP2, DNM2, HRNR, ODAD2, SMCHD1, SNRNP200, RHOBTB2, PHEX, PCDHA7, KCNMA1, NIN, GGA2, ZNF528, CCSER2, TLN1, DSEL, ZBTB21, ZFP3,
DAAM2, TCF7L2, ZFYVE16, GALNT15, SULF1, OR5W2, VPS13D, ITGAV, ANKRD11, ZMYND8, SPTB, TFAP2D, SELP, TRRAP, GARIN3, ADGRL4, TECRL, FLNA, CCT8L2, ANO3, STAT2, JAKMIP3, CHD7, PARP8, SUPT6H,
ANO2, ATP1A4, RLF, CAD, MAP3K9, CNTNAP4, ESCO1, GOLGA4, PTPN13, PPIG, ATRNL1, NBEA, TENM2, ZBBX, TRIM6, KCNH8, DIS3, SLC8A1, AOX1, PLCH1, SEC24C, NCAM2, LIMCH1, SIN3A, GABRA5,
CLSTN1, TECTA, SEC14L1, DPP8, ANKFN1, DNAH2, PPFIA2, KRT84, RELCH, MSRB3, PSD2, DCST2, SF3B3, RSPH4A, NFATC3, TM9SF1, NOC3L, MGAT4C, RNF103, MTHFR, RAF1, BRWD3, PCDHA4, ACKR3, WDR33,
ACAN, NAALAD2, CEP104, SLC12A2, HPS3, LUZP1, HDLBP, PDZRN3, CACNA1E, PLA2G4C, RAD50, DLG5, ABCA1, GUCY2C, TEP1, PCDHA6, FAM135B, NTRK3, OBSL1, GRIN2B, COG1, TGFBR3, SVEP1, PLEKHH2, TRPC5,
USF3, ATP9A, COL3A1, USP32, ZNF846, TRIM22, TRPC7, ARFGEF2, CABIN1, ZIM3, SH3PXD2B, DNAH11, MUM1, INTS7, DSCAM, SAMD4A, EPB41L1, ATP8B2, SPAG16, ZNF184, ZC3H11A, MAGEB2, ATP9B, PTK2, NUP107,
PTPRZ1, PARP14, CNTROB, NAA25, SLIT3, LINGO2, UGT3A2, CATSPER1, RIMS1, MACC1, CPT1A, NLRP13, ASTN2, MYO10, MCC, CACNA1A, JRKL, ACE2, COL6A1, CSRNP3, ATP2B2, RABGAP1, PCDHA1, KEL, CDK12,
PLD5, GLG1, VIRMA, ERBB4, ITGAD, MAPKBP1, FOCAD, EML5, SLIT2, TNFAIP3, DHX36, ST18, OTUD7B, MARK4, ZMYM6, DZIP3, ZNF292, ABCC2, PDYN, ST3GAL6, UNC5B, RASGRF2, CNTRL, LGR4, USP54,
MAP2K1, ZNF667, PHF3, NLRP10, NF2, SLITRK2, RSPO2, AMER1, NAV1, PWP1, SORCS1, PCLO, ITGA8, INTS13, TPP2, MIA3, ZNF560, ZNF607, TRERF1, FLG2, HIVEP1, ZNF470, UBQLNL, ROR1, ZNF382,
SIGLEC8, NWD1, RPS6KA3, TRAK1, AURKC, CACNA1F, MCM3AP, XRN1, EDNRB, AXDND1, ZFP90, ZC3H12C, ATXN2L, PCDHB7, ZNF304, ADGRB2, GPC5, PPEF2, PARD3, HKDC1, ACACB, CHUK, FAM13A, EXPH5, SETD5,
SRGAP1, CAND2, ARNT2, SHOX, RHPN2, ATOSA, DMBT1, COL4A1, TEX14, COL15A1, PREX2, OLFM1, VPS13B, BSN, C8B, NETO1, TFAP2C, MCF2, CDKL5, ROR2, FCRL3, OCA2, DSG1, AHCTF1, KANSL1,
PAM, SMARCA5, VWF, CPNE1, ADAM29, RABGAP1L, FAM194C, ABCA13, CYP7B1, MYH6, ERMP1, STAB2, SLC25A13, PKD2, PI4KA, CC2D1A, RB1, LNPEP, LVRN, APC, USP48, ATP4A, VHL, BRPF1, C8orf34,
SLC6A1, ZNF43, FASN, ABCA12, COL11A2, ERBB3, EPRS1, TLR3, FSHR, GYS2, DNM1L, SH3PXD2A, PTPRD, EVC2, ARHGEF2, RGL1, KIAA0319L, DNMT3A, SLFN11, SSH1, MYH14, DOCK7, ZMYM1, LZTR1, RXFP3,
SLC9D1, BRCA1, ZNF345, KAT14, NLGN4X, DNAH9, ANK1, ANKS1B, PIWIL1, PABPC4, HIVEP2, GJA8, ABI3BP, SHPRH, CNTN3, RBM44, SETD2, CDK13, GREB1, LCA5, ZBTB7A, FER, TATDN2, KMT5B, TG,
CAPRIN1, CHRM2, PDGFRA, PHLDB1, LAMC3, JARID2, ITGA2B, WDR36, ABCC12, ZIK1, AXIN2, F5, DDX24, NAA15, SLC9C1, ALDH1A3, PC, UPF1, RAPGEF2, ATP2C1, CCDC191, ALAS1, MYH11, MUC4, SLC6A5,
GRM6, NEXMIF, TRIM9, ARAP3, EPB41L3, GRM8, LRRK1, NCKAP1L, SCARB1, GRIK4, NISCH, SOX5, NFATC1, ZNF540, GABRG1, DHTKD1, ZFPM2, G3BP1, KCNA3, COL5A2, CTR9, FXR1, DOP1A, VPS41, TJP2,
TRIM33, DCLK3, LMBRD2, CLTCL1, IRS1, ADAMTS9, PZP, ATP1A2, TUSC3, EPHA8, TDRD6, ELMO1, BACH1, WDPCP, XRCC5, EIF4G1, CDH11, MAP2K7, FBXL7, SBF2, TEX10, GSK3A, HPSE2, LCT, ADAMTS2,
NCOA2, TRPM7, PTPN3, PCM1, EHBP1, MELK, PAX3, PLOD2, INO80, ITGAL, MME, INPP5F, FCGBP, SLC12A9, SORCS3, DMXL2, GBP6, CFAP61, ACAP1, ZNF445, MIS18BP1, BIRC6, PYHIN1, LTBP2, ANO4,
MYO1F, SEMA3D, SETDB1, MAGI2, KMT2D, PDGFD, ZIC4, TNN, GAB1, ATP8B1, LAMA4, TNR, A2M, GTF3C1, TGM7, SCN11A, SEMA4G, MYLK3, CREBBP, HDAC9, MYPN, CTNND2, SLC9A4, ST8SIA4, MYOM2,
DLG2, PCNX3, DST, REPS1, TNIK, EP300, TENM1, AMBRA1, ZNF781, GABRB3, SCN7A, KL, EVPL, ACTN1, ZFP14, PAK2, CASR, AMPH, LRRC4, TDRD7, EXOC4, SCUBE2, FCRL5, ZNF91, ZFHX3,
CLEC4F, SCAND3, BCLAF1, FMN1, COL7A1, PTK7, GABBR1, MEGF8, SEMA5B, PCDHA10, ZNF615, ZNF180, C10orf90, EPHA5, ZEB2, CCPG1, CDH26, RBL1, ZNF112, CADPS2, BCL9, L1CAM, ARHGAP28, SESTD1, CPS1,
RNF145, DDI1, UNC5C, PCDHB5, MYO3A, CD109, PTPN4, LMTK2, PRKG2
